# Trihexosylceramide (d18:1/18:0)

Organism: Homo sapiens
Source: Harmonizome dataset HMDB Metabolites of Enzymes
Set type: metabolite
Association: protein-metabolite associations by manual literature curation
Measurement: association by literature curation

Genes (62):
- PIGT (phosphatidylinositol glycan anchor biosynthesis class T)
- PIGS (phosphatidylinositol glycan anchor biosynthesis class S)
- PIGO (phosphatidylinositol glycan anchor biosynthesis class O)
- PIGN (phosphatidylinositol glycan anchor biosynthesis class N)
- PLEKHA8P1 (pleckstrin homology domain containing A8 pseudogene 1)
- ASAH2B (N-acylsphingosine amidohydrolase 2B)
- CD1A (CD1a molecule)
- PIGB (phosphatidylinositol glycan anchor biosynthesis class B)
- B3GALT5 (beta-1,3-galactosyltransferase 5)
- CD1E (CD1e molecule)
- SMPD2 (sphingomyelin phosphodiesterase 2)
- A4GALT (alpha 1,4-galactosyltransferase (P1PK blood group))
- PIGX (phosphatidylinositol glycan anchor biosynthesis class X)
- PIGF (phosphatidylinositol glycan anchor biosynthesis class F)
- PIGC (phosphatidylinositol glycan anchor biosynthesis class C)
- HEXB (hexosaminidase subunit beta)
- GALC (galactosylceramidase)
- PIGH (phosphatidylinositol glycan anchor biosynthesis class H)
- PIGL (phosphatidylinositol glycan anchor biosynthesis class L)
- PIGA (phosphatidylinositol glycan anchor biosynthesis class A)
- GBGT1 (globoside alpha-1,3-N-acetylgalactosaminyltransferase 1 (FORS blood group))
- PIGP (phosphatidylinositol glycan anchor biosynthesis class P)
- ACER1 (alkaline ceramidase 1)
- PIGU (phosphatidylinositol glycan anchor biosynthesis class U)
- CD1C (CD1c molecule)
- ENPP7 (ectonucleotide pyrophosphatase/phosphodiesterase 7)
- UGCG (UDP-glucose ceramide glucosyltransferase)
- PIGV (phosphatidylinositol glycan anchor biosynthesis class V)
- SMPD4 (sphingomyelin phosphodiesterase 4)
- CERS1 (ceramide synthase 1)
- GM2A (ganglioside GM2 activator)
- KLRB1 (killer cell lectin like receptor B1)
- CD1D (CD1d molecule)
- GBA1 (glucosylceramidase beta 1)
- CPTP (ceramide-1-phosphate transfer protein)
- GPAA1 (glycosylphosphatidylinositol anchor attachment 1)
- PIGQ (phosphatidylinositol glycan anchor biosynthesis class Q)
- PIGG (phosphatidylinositol glycan anchor biosynthesis class G (EMM blood group))
- HEXA (hexosaminidase subunit alpha)
- SMPD3 (sphingomyelin phosphodiesterase 3)
- LBP (lipopolysaccharide binding protein)
- GBA2 (glucosylceramidase beta 2)
- CD1B (CD1b molecule)
- CERT1 (ceramide transporter 1)
- B3GNT5 (UDP-GlcNAc:betaGal beta-1,3-N-acetylglucosaminyltransferase 5)
- B3GALNT1 (beta-1,3-N-acetylgalactosaminyltransferase 1 (Globoside blood group))
- ACER2 (alkaline ceramidase 2)
- PLEKHA8 (pleckstrin homology domain containing A8)
- ABCA7 (ATP binding cassette subfamily A member 7)
- PIGZ (phosphatidylinositol glycan anchor biosynthesis class Z (Gwada blood group))
- ASAH1 (N-acylsphingosine amidohydrolase 1)
- PIGW (phosphatidylinositol glycan anchor biosynthesis class W)
- SMPD1 (sphingomyelin phosphodiesterase 1)
- PIGM (phosphatidylinositol glycan anchor biosynthesis class M)
- GLTPD2 (glycolipid transfer protein domain containing 2)
- GLA (galactosidase alpha)
- PIGY (phosphatidylinositol glycan anchor biosynthesis class Y)
- CERS5 (ceramide synthase 5)
- ASAH2 (N-acylsphingosine amidohydrolase 2)
- PIGK (phosphatidylinositol glycan anchor biosynthesis class K)
- NPC2 (NPC intracellular cholesterol transporter 2)
- GLTP (glycolipid transfer protein)

Link: http://www.hmdb.ca/metabolites/HMDB04880
